GO term: box C/D sno(s)RNA 3'-end processing
Species: Dictyostelium discoideum
Database: Gene Ontology annotations
Description: Any process involved in forming the mature 3' end of a box C/D RNA molecule.
Identifier: GO:0000494
Synonyms: box C/D RNA 3' end processing
Parent terms: is a sno(s)RNA 3'-end processing; is a box C/D sno(s)RNA processing
Aspect: biological process
Evidence codes: IBA biological aspect of ancestor

Genes annotated directly (2):
- DDB_G0279755 (OB fold-containing protein, nucleic acid binding): involved in, IBA
- fbl (rRNA 2'-O-methyltransferase): involved in, IBA
